arrb1
Danio rerio, FishEnrichr library WikiPathways 2018

Set type: genes taking part in a curated pathway

Genes (26):
camk2d1 prkchb slc8a1b chrm3a rgs11 rgs16 gng7 gja1b rgs18 camk4 gng5 gng8 casq1b rgs7a cfap74 atp1b1b rgs20 gja9a gnai2b fxyd6l rgs19 kcnj3b rgs17 gnb1a chrm4a
atp1b2a
